Organism: Mus musculus
Source: Gene Ontology annotations
Aspect: biological process
Evidence codes: IEA electronic annotation; ISO sequence orthology

Genes annotated directly (2):
- Dnaja1 (DnaJ heat shock protein family (Hsp40) member A1): involved in, IEA; ISO
- Park7 (Parkinson disease (autosomal recessive, early onset) 7): involved in, IEA; ISO

GO term: negative regulation of nitrosative stress-induced intrinsic apoptotic signaling pathway
Any process that stops, prevents or reduces the frequency, rate or extent of intrinsic apoptotic signaling pathway in response to nitrosative stress.
Identifier: GO:1905259
Synonyms: down regulation of intrinsic apoptotic signaling pathway in response to nitrosative stress; down regulation of nitrosative stress-induced intrinsic apoptotic signaling pathway; down-regulation of intrinsic apoptotic signaling pathway in response to nitrosative stress; down-regulation of nitrosative stress-induced intrinsic apoptotic signaling pathway; downregulation of intrinsic apoptotic signaling pathway in response to nitrosative stress; downregulation of nitrosative stress-induced intrinsic apoptotic signaling pathway
Parent terms: is a regulation of nitrosative stress-induced intrinsic apoptotic signaling pathway; is a negative regulation of intrinsic apoptotic signaling pathway
Regulates: negatively regulates intrinsic apoptotic signaling pathway in response to nitrosative stress
